Organism: Xenopus laevis
Source: Gene Ontology annotations
Aspect: molecular function
Evidence codes: IEA electronic annotation

Genes annotated directly (1):
- cyp19a1.L (cytochrome P450 family 19 subfamily A member 1 L homeolog): enables, IEA

GO term: aromatase activity
Catalysis of the reaction: 3 O2 + 3 reduced [NADPH--hemoprotein reductase] + testosterone = 17beta-estradiol + formate + 4 H+ + 4 H2O + 3 oxidized [NADPH--hemoprotein reductase]. Also converts androst-4-ene-3,17-dione into estrone.
Identifier: GO:0070330
Parent terms: is a oxidoreductase activity, acting on paired donors, with incorporation or reduction of molecular oxygen, reduced flavin or flavoprotein as one donor, and incorporation of one atom of oxygen
